zip-8 (bZIP transcription factor 8)
Caenorhabditis elegans, UniBind robust binding sites

Method: ChIP-seq peaks with a well-placed motif match, within 500 bases of a transcription start site

Genes with a site, most supported first (1697):
nlp-40, mex-3, cest-27, marc-4, C53D5.5, Y65B4BL.11, Y65B4BL.12, ceh-9, eif-4A3, Y65B4A.2, pif-1, rec-1, col-46, col-47, mps-3, cutl-20, shc-1, glrx-10, ceh-45, dapk-1, bre-4, Y71G12B.25, M01D7.1, spe-48, spgt-1,
pcyt-2.1, Y37E3.30, W03F11.4, abt-2, nsun-4, zeel-1, F23C8.13, K07A3.3, ctn-1, spe-47, F32B5.9, Y71F9B.17, Y71F9B.19, Y71F9B.24, W10C8.17, W10C8.4, Y71F9AL.7, Y71F9AL.6, Y71F9AR.2, tyr-5, Y54E10A.22, W01B11.6, enu-3.4, crn-1, Y47G6A.21,
ftn-2, lin-59, T20F5.5, R12E2.14, R12E2.15, scpl-3, cmt-1, D1007.15, Y119C1B.10, ain-2, T04D1.2, W09C3.3, ugt-28, M04F3.4, zig-7, rga-6, dyf-1, lfe-2, sem-2, vep-1, atp-3, F27C1.2, F27C1.16, F27C1.17, F59A3.14,
ubl-5, trmt-10C.1, che-14, nhr-2, pgp-2, C06A5.3, simr-1, spch-3, T09B4.15, T09B4.18, T09B4.22, C10G11.8, spch-2, C10G11.15, pnk-1, rab-10, D2092.14, cye-1, pqn-21, ubql-1, VF15C11L.1, VF15C11L.2, hlh-2, eat-5, C15A11.7,
asic-2, dcp-66, F27D4.10, F27D4.11, T28B8.11, 21ur-14822, 21ur-11977, dhs-3, T02E1.2, T02E1.9, ceh-8, F10D11.4, F43G9.14, F43G9.19, mog-7, egg-6, F55H12.7, linc-84, clsp-1, C17E4.15, C36F7.12, C36F7.16, C36F7.21, C36F7.t3, C03D6.9,
nhr-49, mom-4, lsl-1, Y106G6A.8, B0511.18, fkb-7, B0205.9, hmr-1, clec-95, F28D9.4, K08C9.1, phm-2, kpc-1, vab-10, T02G6.3, T02G6.10, Y47H9C.14, R06C1.4, Y53C10A.19, fbxa-122, fbxa-123, ksr-2, sdz-14, F14B6.t1, F14B6.3,
F56H6.2, F56H6.14, F56H6.16, K11D2.1, K11D2.4, dlk-1, trm-61A, Y18D10A.11, efsc-1, F22G12.t2, F22G12.9, F22G12.t1, ZK1053.4, ZK1053.3, F44F1.5, F44F1.4, M01E5.3, casc-3, wac-1.2, fbxb-66, Y87G2A.16, gpi-1, ints-4, W09G3.7, W09G3.6,
Y71A12B.12, dnj-29, ndua-2, C49A1.10, nanp-1, zoo-1, rhgf-3, K05C4.5, mrps-27, kin-1, gldr-2, bltp-2, F31C3.12, F31C3.17, F23F1.4, fbxc-54, F23F1.5, C50D2.6, mcat-1, etr-1, F48A11.4, laat-1, B0432.8, trul-1, col-69,
K01A2.10, gvd-1, nhl-3, T04B8.5, clec-44, R07C3.17, fbxc-36, fbxc-6, C32B5.7, fbxc-39, fbxb-45, eri-3, vig-1, C13A10.1, Y51H7C.31, Y51H7C.33, fbxb-51, fbxb-52, duxl-1, fbxb-26, fbxb-25, F36H5.12, fbxb-53, F36H5.10, fbxb-13,
C08F1.6, bath-11, bath-2, bath-5, bath-14, F43C11.7, F16G10.5, F53G2.1, lgc-28, K12H6.2, ubc-15, K08A2.12, K08A2.16, F39E9.17, F39E9.1, C16C8.t1, clec-126, W09G10.t2, W09G10.t3, W09G10.7, srx-97, F19B10.10, bath-31, sdz-12, T24E12.2,
F53C3.6, K10G6.6, rhgf-2, F31D5.6, clec-135, F10G7.6, F26G1.15, T27F7.10, wdr-83, gcy-12, EEED8.13, EEED8.18, EEED8.19, sahd-1, F10C1.9, 21ur-13630, F21H12.3, F21H12.9, nspg-3, nmgp-1, glam-3, F58F12.8, T25D10.6, K03H9.5, vps-32.1,
T19D12.13, H43E16.1, B0252.5, lst-6, lst-5, clh-3, brf-1, K02A2.8, D1022.15, ZK1290.14, F35D2.13, F35D2.14, cpna-5, cepr-104.2, T05A6.17, T05A6.18, T05A6.16, T05A6.19, T05A6.20, pgp-11, sap-49, 21ur-13054, iff-2, eif-2Bepsilon, piga-1,
C34C6.3, idpb-4, B0457.17, B0457.9, enol-1, F44G4.5, T24B8.9, wdfy-2, csa-1, lido-17, sra-8, ZK1307.1, cyp-13A10, T10B9.11, T10B9.12, nssp-22, C08H9.15, C18D1.12, C18D1.14, C18D1.19, tts-2, anr-52, nep-26, clpp-1, ZK970.t1,
M02G9.4, ceh-57, 21ur-12159, C07E3.15, mnk-1, C14A4.6, ect-2, R03D7.9, R03D7.12, R03D7.14, C09D8.14, C09D8.15, F33A8.13, F45E10.2, C09H10.4, F37H8.11, C47G2.14, C47G2.13, saps-1, F54D5.5, F54D5.20, F54D5.21, F54D5.3, F13D12.3, F44E5.6,
F44E5.7, F44E5.8, F44E5.1, W03C9.6, mcm-2, sre-50, F57G9.3, W05H5.9, F15A4.2, chil-28, fbxb-102, ceh-100, lips-15, lgc-35, Y38F1A.4, F18A11.5, Y81G3A.4, F32A11.8, Y48C3A.22, efl-2, E01G4.6, sre-43, nurf-1, K04B12.5, nlp-41,
Y54E2A.10, W01D2.3, W01D2.7, W01D2.9, R03C1.5, elo-9, Y53F4B.43, Y53F4B.39, H10E21.4, F40G9.6, F40G9.20, Y50D7A.18, Y50D7A.10, Y55B1BL.1, Y55B1BL.2, F10C5.3, orai-1, pat-12, alh-11, zip-2, K02F3.15, F23H11.2, ztf-18, F23H11.5, bra-2,
rab-18, Y92C3A.t3, Y92C3A.5, Y82E9BR.10, Y82E9BR.14, Y82E9BR.17, Y82E9BR.1, Y22D7AR.3, ttc-7, smi-1, Y39A3CR.10, pqn-41, srd-66, Y39A3A.2, Y54F10BM.6, Y54F10BM.22, Y54F10AM.12, josd-1, H34I24.1, klf-1, idpa-1, H05C05.2, ccep-135, Y53G8AL.4, F45H7.11,
elmd-1, clpf-1, C34C12.6, ben-1, C54C6.9, C54C6.7, C32A3.6, evl-18, C44F1.1, C36A4.10, C36A4.14, C03C10.2, rnr-2, R74.2, xbp-1, asd-1, F43C1.7, nth-1, R10E4.6, dcn-1, gly-6, cdk-12, mnp-1, B0285.t1, B0285.16,
atf-7, ugt-62, B0393.4, B0393.11, B0393.13, pal-1, C35D10.5, C35D10.3, F26F4.5, F26F4.14, R144.12, C45G9.6, ZC395.12, mog-3, W03A5.1, osg-1, R02F2.8, dex-1, F56D2.5, F54E7.6, B0336.14, B0336.15, B0336.16, F01F1.3, F25B5.10,
F25B5.11, cyk-3, F40H6.8, C05D10.4, C18F10.9, C56G2.4, zip-8, srb-10, K03F8.t1, K03F8.3, dig-1, lim-8, F28F5.9, F28F5.14, ten-1, F28F5.12, R13F6.12, R13F6.13, T07E3.4, rpn-6.1, R01H2.7, F08F8.9, eco-1, C07H6.19, 21ur-13080,
ZK688.7, mig-10, pdhk-2, F54F2.10, mir-90, K01F9.7, famh-136, ZK643.9, ZK643.6, rab-6.1, dos-1, ZK507.t1, irld-34, T23G5.2, nlp-36, tlk-1, R10E11.9, R10E11.11, ZK632.10, mam-7, R10E12.7, R10E12.11, T20G5.15, best-18, blos-1,
R01H10.4, rip-1, bbs-5, umps-1, Y39A1A.2, lron-10, cnt-2, Y39A1A.18, 21ur-11564, fmo-3, ran-1, dkc-1, K01G5.11, K01G5.12, vps-50, sls-2.14, Y47D3A.1, Y47D3B.3, Y66D12A.26, Y66A7A.4, ceh-91, brp-1, Y75B8A.18, Y75B8A.19, cccp-1,
Y49E10.33, Y49E10.34, irld-60, irld-20, agmo-1, BE10.4, flp-14, bckd-1A, dbd-14, ZK1010.11, ZK1010.5, ZK1010.6, 21ur-15589, abce-1, Y39E4B.11, Y43F4A.4, cpf-2, npp-18, pgm-2, kel-3, T12D8.5, 21ur-12280, T05C7.5, gegf-1, Y38C1AA.16,
tcl-2, gfrp-1, coa-1, swt-1, kgb-1, T07A9.12, 21ur-12468, Y66H1A.8, M04G7.5, F56A11.9, C18H7.16, K11H12.4, K11H12.10, C44B12.6, F38A1.15, F38A1.11, F58F6.10, Y77E11A.12, Y41D4B.25, Y41D4B.36, Y76B12C.4, hrpu-2, C54E4.8, Y71G10AR.5, C45G7.4,
C45G7.9, vamp-7, Y69A2AR.t2, Y69A2AR.41, Y94H6A.17, Y54G2A.7, Y54G2A.74, clec-84, nprt-1, mir-58.1, Y67D8A.6, Y67D8A.7, T26C12.3, T26C12.8, T26C12.9, otub-4, M57.2, Y37E11B.12, Y37E11B.13, 21ur-13846, sup-29, Y37E11AL.16, taf-6.2, Y37E11AM.3, clec-77,
K08D10.14, pax-2, chat-1, M01H9.2, gbb-2, ZK185.3, col-111, eif-1.A, 21ur-8225, 21ur-7358, 21ur-15037, str-166, 21ur-8170, 21ur-14710, 21ur-8251, pes-1, 21ur-7215, 21ur-14794, msp-55, 21ur-5783, 21ur-506, 21ur-13854, 21ur-9076, 21ur-15374, 21ur-2121,
21ur-10249, C02B10.3, 21ur-5430, 21ur-62, 21ur-6396, 21ur-8306, C02B10.71, 21ur-13358, 21ur-5852, 21ur-10994, 21ur-6975, C24D10.49, 21ur-1556, 21ur-718, W03F8.6, Y4C6B.3, 21ur-1272, 21ur-6843, 21ur-8858, 21ur-11699, 21ur-8879, sand-1, 21ur-580, 21ur-13116, 21ur-11929,
unc-5, 21ur-12646, 21ur-2258, 21ur-883, 21ur-14134, 21ur-971, 21ur-4907, 21ur-11798, 21ur-9060, B0273.112, 21ur-3197, 21ur-2196, 21ur-2682, 21ur-8181, 21ur-6570, 21ur-7715, 21ur-14469, 21ur-6393, 21ur-15032, 21ur-8439, 21ur-14076, 21ur-8998, 21ur-5823, clec-178, C55C3.3,
21ur-9127, linc-134, 21ur-6897, 21ur-11120, 21ur-3996, 21ur-11343, 21ur-126, 21ur-640, 21ur-7583, H32C10.97, pfkb-1.2, 21ur-12990, 21ur-7043, 21ur-8671, 21ur-14975, 21ur-8133, 21ur-5209, 21ur-759, 21ur-2924, 21ur-11984, 21ur-9379, ugt-24, 21ur-7554, 21ur-14135, 21ur-14672,
hil-2, mir-8201, 21ur-5700, 21ur-5721, Y73B6BL.29, pqn-89, 21ur-2048, C17H12.32, C17H12.35, 21ur-14926, 21ur-9520, 21ur-9563, 21ur-5850, 21ur-14346, trxr-1, adah-1, nhr-105, 21ur-10311, Y43B11AL.5, 21ur-12928, 21ur-13939, D2024.15, D2024.17, F42C5.15, daf-42,
Y40C5A.15, Y40C5A.22, F55G1.7, his-59, his-60, nep-16, F45E4.17, flp-13, C46A5.4, C46A5.14, C46A5.15, C33H5.13, 21ur-14877, kin-26, arp-11, C26B2.7, dnc-4, C26B2.14, C07G1.7, Y59H11AM.1, Y59H11AR.8, C49C8.2, C49C8.1, mppb-1, fem-3,
21ur-10351, C46C2.6, F49C12.7, F49C12.12, F38E11.10, F38E11.24, T05A1.5, nhr-34, 21ur-13186, F25H8.18, F25H8.11, F25H8.22, K04D7.11, K04D7.15, 21ur-15000, F13B12.15, T11G6.2, F13E9.16, 21ur-11057, bus-10, Y69E1A.1, Y69E1A.3, alh-3, let-70, M7.7,
col-125, fbxb-76, his-63, his-64, F22B3.19, nlp-88, dsl-5, K01A6.9, K01A6.11, M117.4, col-129, col-130, clec-185, sru-17, T23B5.3, inx-6, K10D11.4, K10D11.7, mbk-2, Y67H2A.9, K09B11.4, dcap-2, 21ur-6256, 21ur-14238, 21ur-7017,
21ur-1241, 21ur-4428, 21ur-12100, 21ur-2161, 21ur-4995, 21ur-14165, 21ur-10990, 21ur-7373, 21ur-9934, 21ur-3733, 21ur-5683, 21ur-599, 21ur-13483, 21ur-5977, 21ur-10454, 21ur-6726, 21ur-2422, 21ur-15469, 21ur-7020, 21ur-10516, 21ur-7560, 21ur-1446, 21ur-1259, 21ur-406, 21ur-4195,
21ur-6720, 21ur-14046, 21ur-122, 21ur-875, 21ur-590, 21ur-11873, 21ur-9246, Y37A1A.4, 21ur-3923, 21ur-2028, 21ur-14948, 21ur-4228, 21ur-2375, 21ur-13079, 21ur-6609, 21ur-8155, 21ur-5368, 21ur-4829, 21ur-12354, 21ur-13103, 21ur-462, 21ur-4370, 21ur-5115, 21ur-12903, cfp-1,
21ur-2064, 21ur-9132, srz-31, F02H6.4, 21ur-2149, 21ur-1578, 21ur-6065, 21ur-3730, 21ur-11535, 21ur-5313, 21ur-14984, 21ur-6165, 21ur-1811, 21ur-4878, 21ur-3236, 21ur-11287, 21ur-400, 21ur-5017, 21ur-8833, 21ur-6432, Y57G11B.8, 21ur-5113, 21ur-2827, 21ur-1822, 21ur-4455,
21ur-11901, 21ur-14514, 21ur-13331, 21ur-8209, 21ur-6848, 21ur-6072, 21ur-11219, 21ur-3254, 21ur-5250, 21ur-9829, 21ur-8332, 21ur-14589, 21ur-12385, smy-12, 21ur-458, 21ur-8196, 21ur-7973, 21ur-8694, 21ur-6223, Y57G11C.38, 21ur-2395, 21ur-4514, 21ur-4578, 21ur-5831, Y57G11C.29,
21ur-2231, 21ur-2008, 21ur-9247, 21ur-9793, 21ur-10106, 21ur-6903, 21ur-1686, 21ur-13572, 21ur-1038, 21ur-1673, 21ur-12771, 21ur-11475, 21ur-1436, 21ur-5835, 21ur-6556, 21ur-10715, 21ur-15361, 21ur-503, 21ur-4919, 21ur-3920, 21ur-9161, 21ur-13974, 21ur-5204, 21ur-3709, 21ur-6608,
21ur-13498, 21ur-5001, 21ur-11195, 21ur-10552, 21ur-2932, 21ur-2054, 21ur-3079, pkd-2, 21ur-73, 21ur-1009, 21ur-13340, 21ur-15018, Y73F8A.1172, Y73F8A.1175, 21ur-4723, 21ur-3728, 21ur-2382, 21ur-15217, 21ur-12993, 21ur-5653, 21ur-12961, 21ur-7712, 21ur-1195, 21ur-3067, 21ur-367,
21ur-6163, 21ur-2607, Y73F8A.22, 21ur-6111, 21ur-8681, 21ur-11446, 21ur-13174, 21ur-11744, 21ur-4898, 21ur-2219, 21ur-7976, 21ur-14522, 21ur-13506, 21ur-1507, 21ur-788, 21ur-3854, 21ur-15219, 21ur-6237, 21ur-15111, 21ur-8226, 21ur-14539, 21ur-4306, 21ur-14939, 21ur-11521, 21ur-11483,
21ur-10748, 21ur-6146, 21ur-10403, 21ur-5788, 21ur-7084, 21ur-10322, 21ur-12142, 21ur-10669, 21ur-7376, 21ur-8025, 21ur-7213, 21ur-10674, 21ur-5234, 21ur-1736, 21ur-3309, 21ur-8001, 21ur-13401, 21ur-10567, 21ur-13681, 21ur-5414, 21ur-9270, 21ur-15203, 21ur-11727, 21ur-1780, 21ur-9087,
21ur-5459, 21ur-216, 21ur-7768, 21ur-5603, 21ur-10624, 21ur-13459, 21ur-12781, 21ur-1231, 21ur-11250, 21ur-5637, 21ur-2467, 21ur-9381, 21ur-12592, 21ur-13299, 21ur-8217, 21ur-963, 21ur-16, 21ur-10800, 21ur-13102, 21ur-10334, 21ur-10689, 21ur-2725, 21ur-5232, 21ur-11575, 21ur-15658,
21ur-6445, 21ur-12238, 21ur-13903, 21ur-201, 21ur-670, 21ur-4701, 21ur-8652, 21ur-9912, 21ur-6144, 21ur-11366, 21ur-1118, 21ur-10902, 21ur-9545, 21ur-3918, 21ur-2825, 21ur-15465, 21ur-2814, 21ur-1589, 21ur-1398, 21ur-3677, 21ur-14607, 21ur-4158, 21ur-4922, 21ur-15103, hlh-31,
21ur-2487, 21ur-3735, 21ur-6456, 21ur-14133, 21ur-12956, 21ur-2336, 21ur-64, 21ur-14600, 21ur-12150, Y7A9D.t2, Y7A9D.62, Y7A9D.63, Y7A9D.64, 21ur-770, 21ur-3117, 21ur-7276, Y65A5A.t1, Y65A5A.27, Y65A5A.t4, Y65A5A.2, VY10G11R.4, 21ur-6172, zip-7, 21ur-12188, 21ur-2959,
21ur-4871, 21ur-3486, 21ur-2623, 21ur-4343, 21ur-11339, 21ur-11117, 21ur-5731, 21ur-3350, 21ur-4691, Y51H4A.22, 21ur-3498, 21ur-1653, 21ur-1114, 21ur-784, 21ur-6194, 21ur-38, 21ur-3845, 21ur-3820, 21ur-11271, 21ur-14337, 21ur-4298, 21ur-706, mel-46, lsy-13, Y116A8C.1,
21ur-6560, 21ur-8668, 21ur-6948, 21ur-13208, 21ur-14357, 21ur-8372, 21ur-7923, 21ur-11725, 21ur-3649, 21ur-2053, 21ur-10248, 21ur-3654, 21ur-1316, 21ur-2726, 21ur-5322, 21ur-4697, 21ur-12301, Y116A8C.27, mir-1832.2, 21ur-5689, npr-32, 21ur-6507, 21ur-15348, 21ur-4773, T28F3.5,
C30H6.5, 21ur-14644, epic-1, F11E6.21, B0348.1, daam-1, nhr-204, nhr-15, R11G11.3, srx-21, srx-4, ugt-29, T02B11.6, trm-2A, H24K24.2, T21H3.1, F25A2.1, Y50D4A.6, Y50D4A.1, Y50D4A.10, mir-8194, C39F7.1, R12A1.3, chil-14, 21ur-14524,
F52F10.2, 21ur-9982, srw-90, comt-3, srbc-21, srbc-22, 21ur-11644, nhr-227, acr-17, ndx-2, W02G9.t1, W02G9.9, kel-8, Y45G12B.2, srt-28, srt-29, srh-36, F37B4.10, apx-1, srbc-69, grl-30, F59B1.8, gid-7, Y39H10A.8, R08F11.4,
C17E7.9, sre-9, K09D9.3, 21ur-15323, lgc-1, Y45G5AM.5, Y45G5AM.7, H43I07.1, ZC132.2, ZC132.3, grl-13, gmpr-1, fipp-1, grl-5, T28F12.4, C37H5.13, pqn-51, K11D12.14, F14F9.5, F14F9.2, ceh-33, C10G8.8, 21ur-12866, grl-1, C18C4.7,
M03E7.2, F25B4.7, F25B4.3, F26F12.19, C04E6.12, F13H6.6, F13H6.22, F13H6.12, K04A8.12, K04A8.14, K04A8.10, T10H9.8, W02F12.4, T25F10.11, lipl-6, nhr-107, Y57E12AL.1, Y57E12AL.6, lmd-5, C13F10.1, C05C8.1, nhr-147, nhr-149, srx-9, srt-6,
srh-89, nhx-3, clec-212, F19F10.14, T05B11.11, txt-5, F40A3.4, ech-3, sul-2, timp-1, vps-60, T19A5.3, T19A5.10, T19A5.7, spas-1, grd-6, ucp-4, acl-14, hum-2, Y54B9A.1, pqn-63, T06E4.5, 21ur-13884, xbx-6, slcr-46.3,
unc-42, sru-40, C50H2.4, C08B6.10, fipr-4, F15H10.8, 21ur-15033, F22E12.9, F22E12.12, scpl-4, T21C9.16, H27A22.1, T21C9.17, H09F14.1, kvs-2, C32C4.15, nrx-1, scvp-1, F17C11.21, F17C11.24, T04C12.22, str-115, snf-11, T03F7.11, F57B7.12,
F46F3.19, F46F3.17, F46F3.20, W05E10.14, F58H1.21, F58H1.23, F58H1.18, gcy-33, kup-1, R07B7.2, lhpp-1, C13C4.11, C13C4.12, C27A7.3, ZK836.6, ZK836.11, ZK836.17, ZK836.4, ZK836.8, ZK836.12, rad-50, R04F11.8, miga-1, K01D12.20, mrps-11,
cky-1, C15C8.10, ugt-16, T07F10.11, R90.6, R90.7, T16G1.5, hrg-9, R186.10, F15B9.8, R186.11, F15B9.12, F15B9.13, F15B9.10, fmi-1, W07G4.t1, W07G4.10, C34B4.2, C34B4.11, acly-2, zip-5, uig-1, C26E1.2, ifbp-1, T10G3.3,
avr-15, slrp-1, dpr-1, srh-24, T26F2.2, aip-1, ddx-17, cest-2.2, 21ur-15138, R02D5.24, C53A5.13, glb-22, T01C3.12, mcm-3, nssp-71, nhr-291, srh-295, clec-229, srh-170, srh-276, fbxa-153, haf-3, F57A10.2, fbxa-69, F54B8.4,
F35E8.13, F22B8.7, argk-1, 21ur-14121, fbxa-143, sri-35, F21H7.2, oac-7, T25E12.6, T20B3.14, F09C6.14, F09C6.13, srh-131, clec-240, Y68A4A.10, srh-109, srh-112, rrn-4.15, srh-110, C38D9.2, Y6G8.14, F59A1.13, F59A1.t5, Y26G10.t1, Y59A8B.24,
snx-6, slr-2, C14A6.7, C14A6.14, C31G12.5, C31G12.6, C31G12.8, C31G12.11, C31G12.13, C31G12.4, C31G12.1, R10E8.10, Y51A2B.15, grdn-1, Y69H2.17, Y17D7C.2, C54E10.6, Y80D3A.12, Y80D3A.13, Y39B6A.34, Y39B6A.31, Y39B6A.78, Y39B6A.80, hot-2, T26H2.15,
fbxb-2, F21D9.6, fbxb-61, fbxb-63, C43D7.8, C43D7.11, fbxb-65, Y43F8A.10, C25F9.2, linc-28, C25F9.16, Y43F8B.13, Y43F8B.14, Y43F8B.19, Y43F8B.2, Y43F8C.26, dmd-3, Y43F8C.t4, W04E12.3, srt-46, srt-45, srw-38, dcs-1, fre-1, srz-33,
linc-163, sld-5, Y38H6A.3, K02E2.8, srd-70, F46B3.19, dnj-25, F02G3.3, vpat-1, mir-2221, zfp-3, cebp-1, 21ur-13385, dhs-25, D1005.10, H11E01.t1, fbxb-58, ZK380.5, ZK380.4, dgn-3, ZC53.2, acl-4, F48B9.10, F48B9.9, F48B9.12,
peb-1, T14F9.14, T14F9.t1, T14F9.13, T14F9.8, T01B6.7, R11B5.5, R11B5.9, F52H2.t2, F52H2.10, T03G6.1, F55F1.11, F55F1.9, F55F1.10, C14A11.13, cgef-1, C14A11.5, ntfc-1, kin-29, F52B10.18, F52B10.17, F52B10.5, F52B10.10, Y41G9A.6, F28B4.8,
K09C4.7, K09C4.5, F11D5.14, ddr-2, F11D5.21, F11D5.33, unc-78, sox-4, tag-18, K03C7.14, K03C7.4, T22B2.3, 21ur-14152, C16B8.13, 21ur-14752, F09F9.9, hpk-1, F20B6.10, dop-1, nmur-3, dgk-2, F46H6.8, C07A12.9, C07A12.12, mig-13,
R08E3.7, ztf-16, K05B2.2, K05B2.6, K05B2.9, Y34B4A.14, Y34B4A.17, vps-41, T22B7.11, egl-13, T22B7.9, puf-9, W06B11.7, W06B11.9, flp-7, F22F4.5, inx-3, 21ur-14519, C09B8.11, C09B8.12, C09B8.14, ptr-4, T10E10.11, col-169, C03B1.16,
nssp-78, T28B4.12, F38B6.13, ZK867.7, ZK867.10, ZK867.6, ZK867.21, epg-7, K08A8.15, K08A8.27, K08A8.30, F46C8.8, F46C8.12, F46C8.20, eef-1A.2, R03G5.8, sdpn-1, C17H11.5, F41D9.t3, ced-8, F12D9.12, rig-1, kreg-1, ZK721.4, R04E5.15,
C25A11.10, B0563.1, Y81B9A.2, memb-1, gap-2, C11E4.9, F34H10.5, lec-7, C17G1.5, C17G1.12, C17G1.14, flp-2, unc-58, T06H11.t2, T06H11.t3, T06H11.14, T06H11.17, T06H11.18, R07E3.4, F14F3.10, M79.7, M79.10, F11A1.t1, yap-1, C05A9.2,
C05A9.5, C05A9.6, pgp-7, pgp-6, T21B6.8, T21B6.9, T21B6.11, T21B6.13, T21B6.14, W04G3.13, clc-17, C03A3.t1, C03A3.8, pek-1, F48C5.2, T25C12.7, T25C12.5, W06B3.6, B0198.3, lyst-1, F57G12.6, F57G12.12, ceh-40, lin-2, F17E5.6,
T18D3.5, C02B4.3, pgp-15, K02A4.t1, K02A4.t2, K02A4.4, K02A4.9, mff-1, F11C1.1, nhr-25, F11C1.12, F11C1.13, F48C11.5, F48C11.6, cyp-14A1, srd-43, col-184, pab-2, F18H3.6, srf-5, C04A11.5, K11E4.6, M03B6.4, hlb-1, elt-3,
C04C11.18, C04C11.22, C33G3.t2, C33G3.12, madd-3, K04G11.1, sel-7, M163.13, M163.15, M163.t1, M163.18, fbxa-141, F54E4.11, F54E4.14, F54E4.2, C26G2.4, C26G2.11, syg-2, sprr-2, F45B8.7, F45B8.22, rbg-1, R07D5.3, snt-7, kin-20,
F47C8.3, C02C6.8, K09A9.8, ent-2, K09E9.1, srxa-9, linc-140, F09C8.4, nas-39, T27B1.7, T27B1.9, C06G1.t2, C06G1.11, C06G1.1, F43B10.3, linc-100, F39F10.4, F52G3.1, F52G3.7, mbl-1, dbd-20, mir-63
